negative regulation of collagen fibril organization
Homo sapiens, Gene Ontology annotations

Any process that stops, prevents or reduces the frequency, rate or extent of collagen fibril organization.

Identifier: GO:1904027
Synonyms: down regulation of collagen fibril organisation; down regulation of collagen fibril organization; down regulation of fibrillar collagen organization; down-regulation of collagen fibril organisation; down-regulation of collagen fibril organization; down-regulation of fibrillar collagen organization
Parent terms: is a negative regulation of extracellular matrix organization; is a regulation of collagen fibril organization
Regulates: negatively regulates collagen fibril organization
Aspect: biological process
Evidence codes: IDA direct assay; IEA electronic annotation; ISS sequence or structural similarity

Genes annotated directly (3):
- MIR29B1 (microRNA 29b-1): involved in, ISS (occurs in heart left ventricle)
- CHADL (chondroadherin like): involved in, IDA PMID:25451920
- EMILIN1 (elastin microfibril interfacer 1): involved in, ISS (occurs in aortic valve anulus; part of aortic valve morphogenesis); IEA
